# superoxide-generating NADPH oxidase activity

Organism: Sus scrofa
Source: Gene Ontology annotations
Aspect: molecular function
Evidence codes: IEA electronic annotation; ISS sequence or structural similarity

Catalysis of the reaction: NADPH + 2 O2 = H+ + NADP+ + 2 superoxide.

Genes annotated directly (2):
- CYBB (cytochrome b-245 beta chain): enables, IEA; ISS
- NOX5 (NADPH oxidase 5): enables, IEA

Identifier: GO:0106292
Parent terms: is a superoxide-generating NAD(P)H oxidase activity
